GOBP_POSITIVE_REGULATION_OF_NK_T_CELL_DIFFERENTIATION
Mus musculus, MSigDB 2026.2.Mm, GO biological process

positive regulation of NK T cell differentiation

Exact source: GO:0051138

Members (5):
Tgfbr2, Ap3b1, Ikzf1, Ap3d1, Cd1d1
